Relations of Homo sapiens TTC19 in curated interaction databases, through Pathway Commons

TTC19 interacts with AGXT (IntAct/BioGRID) [PMID 32296183]; AIFM1 (IntAct/BioGRID) [PMID 29568061, 34079125]; ANKRD65 (BioGRID) [PMID 33961781]; APRT (IntAct/BioGRID) [PMID 32296183]; ARHGAP36 (IntAct/BioGRID) [PMID 28514442, 33961781]; ATXN1 (IntAct/BioGRID/HPRD) [PMID 16713569, 32814053]; BPHL (IntAct/BioGRID) [PMID 26186194, 28514442]; CCDC33 (IntAct/BioGRID) [PMID 25416956, 31515488]; CHMP2A (IntAct) [PMID 16730941]; CHMP3 (IntAct) [PMID 16730941]; CHMP4A (IntAct/BioGRID/HPRD) [PMID 16730941]; CHMP5 (IntAct) [PMID 16730941]; CHMP6 (IntAct) [PMID 16730941]; CIMIP1 (IntAct/BioGRID) [PMID 32296183]; CLASRP (BioGRID) [PMID 33961781]; CMPK1 (IntAct/BioGRID) [PMID 26186194, 28514442, 33961781]; COA6 (IntAct/BioGRID) [PMID 32296183]; COX14 (IntAct/BioGRID) [PMID 29568061]; COX17 (BioGRID) [PMID 33961781]; COX4I1 (IntAct/BioGRID) [PMID 29568061, 34079125]; CST8 (BioGRID) [PMID 33961781]; CYSLTR2 (IntAct/BioGRID) [PMID 28298427]; DIABLO (BioGRID) [PMID 32877691]; DMRT3 (IntAct/BioGRID) [PMID 32296183]; DYNC2LI1 (IntAct/BioGRID) [PMID 28514442].
TTC19 interacts with EIF4ENIF1 (IntAct/BioGRID) [PMID 25416956]; ELMO1 (BioGRID) [PMID 26186194]; EPX (BioGRID) [PMID 33961781]; EXT2 (IntAct/BioGRID) [PMID 28514442, 33961781]; FAM136A (IntAct/BioGRID) [PMID 32296183]; FAM217B (IntAct/BioGRID) [PMID 32296183]; FDPS (IntAct/BioGRID) [PMID 28514442, 33961781]; FH (IntAct/BioGRID) [PMID 32296183]; FOXA1 (BioGRID) [PMID 30572598]; FOXD4 (IntAct/BioGRID) [PMID 28514442, 33961781]; FTO (IntAct/BioGRID) [PMID 32296183]; GCNT1 (IntAct/BioGRID) [PMID 28514442, 33961781]; GORASP2 (IntAct/BioGRID) [PMID 32296183]; GPANK1 (IntAct/BioGRID) [PMID 26186194, 28514442, 32296183, 33961781]; GPD2 (BioGRID) [PMID 33961781]; GUK1 (IntAct/BioGRID) [PMID 26186194, 28514442, 33961781]; HADHA (BioGRID) [PMID 33961781]; HBB (BioGRID) [PMID 33961781]; HBE1 (BioGRID) [PMID 33961781]; HBG2 (BioGRID) [PMID 33961781]; HNF4A (BIND) [PMID 14988562]; HNRNPL (BioGRID) [PMID 28611215]; HOXB1 (BioGRID) [PMID 33961781]; HOXD12 (IntAct/BioGRID) [PMID 32296183]; HPS6 (IntAct/BioGRID) [PMID 21900206].
TTC19 interacts with HSCB (IntAct/BioGRID) [PMID 28380382]; HTRA2 (IntAct/BioGRID) [PMID 31617661, 32814053]; HTT (IntAct) [PMID 32814053]; IHO1 (IntAct/BioGRID) [PMID 25416956, 32296183]; IMMP1L (IntAct/BioGRID) [PMID 31617661]; IMMP2L (IntAct/BioGRID) [PMID 31617661]; INKA1 (BioGRID) [PMID 33961781]; JPH3 (IntAct) [PMID 32814053]; KLRC1 (BioGRID) [PMID 33961781]; L3MBTL3 (IntAct/BioGRID) [PMID 25416956, 32296183]; LACTB (IntAct/BioGRID) [PMID 31617661]; LDB2 (IntAct/BioGRID) [PMID 32296183]; LOX (BioGRID) [PMID 33961781]; LPAR2 (BioGRID) [PMID 33961781]; MLN (IntAct/BioGRID) [PMID 32296183]; MMP19 (BioGRID) [PMID 33961781]; MXRA8 (IntAct/BioGRID) [PMID 32296183]; MYBPHL (BioGRID) [PMID 26186194]; NAB2 (IntAct/BioGRID) [PMID 25416956]; NDUFAF8 (IntAct/BioGRID) [PMID 28514442]; NME4 (IntAct/BioGRID) [PMID 32296183]; NOP10 (BioGRID) [PMID 33961781]; OMA1 (IntAct/BioGRID) [PMID 31617661]; PAK5 (BioGRID) [PMID 27499296]; PARL (IntAct/BioGRID) [PMID 31617661].
TTC19 interacts with PHB2 (BioGRID) [PMID 34079125]; PIMREG (BioGRID) [PMID 26186194, 33961781]; PLA2G2D (BioGRID) [PMID 33961781]; PLEKHG7 (IntAct/BioGRID) [PMID 28514442, 33961781]; PLGRKT (IntAct/BioGRID) [PMID 29568061]; POU6F2 (IntAct/BioGRID) [PMID 32296183]; PRR35 (IntAct/BioGRID) [PMID 32296183]; PRSS42P (BioGRID) [PMID 33961781]; RBM4 (BioGRID) [PMID 33961781]; RBP1 (IntAct/BioGRID) [PMID 32296183]; REL (IntAct/BioGRID) [PMID 25416956]; RHOD (BioGRID) [PMID 26186194]; RHPN1 (IntAct/BioGRID) [PMID 28514442, 33961781]; RPL18 (IntAct/BioGRID) [PMID 28514442, 33961781]; RRM2 (BioGRID) [PMID 26186194]; RTBDN (IntAct/BioGRID) [PMID 26186194, 28514442, 33961781]; RUSC1 (IntAct/BioGRID) [PMID 32296183]; RXFP3 (IntAct/BioGRID) [PMID 28298427]; S100A6 (BioGRID) [PMID 33961781]; SCAMP1 (IntAct/BioGRID) [PMID 28514442]; SCO1 (IntAct/BioGRID) [PMID 29568061]; SFXN1 (IntAct/BioGRID) [PMID 29568061, 34079125]; SH2D4A (IntAct/BioGRID) [PMID 32296183]; SHISA6 (IntAct/BioGRID) [PMID 32296183]; SLAIN2 (IntAct/BioGRID) [PMID 28514442, 33961781].
TTC19 interacts with SLC22A18AS (IntAct/BioGRID) [PMID 32296183]; SLC25A12 (BioGRID) [PMID 32877691]; SLC25A51 (BioGRID) [PMID 32877691]; SMC6 (IntAct/BioGRID) [PMID 26496610]; SMG9 (IntAct/BioGRID) [PMID 32296183]; SPRED1 (IntAct/BioGRID) [PMID 21900206]; TAGLN (IntAct) [PMID 32774160]; TBX2 (IntAct/BioGRID) [PMID 32296183]; TCAP (IntAct/BioGRID) [PMID 23414517, 32296183]; TIMM29 (BioGRID) [PMID 32877691]; TOR2A (BioGRID) [PMID 33961781]; TRIM25 (BioGRID) [PMID 29117863]; TRIOBP (BioGRID) [PMID 33961781]; TRMT9B (BioGRID) [PMID 26186194]; UBA1 (IntAct/BioGRID) [PMID 21900206]; UPF3B (BIND/IntAct/BioGRID/HPRD) [PMID 15231747]; UQCRFS1 (BioGRID) [PMID 33961781]; USP20 (BioGRID) [PMID 32296183]; USP54 (IntAct/BioGRID) [PMID 32296183]; WASHC1 (BioGRID) [PMID 32296183]; ZNF688 (IntAct/BioGRID) [PMID 32296183]; ZNF785 (BioGRID) [PMID 32296183].